TBX4 (T-box transcription factor 4)
Homo sapiens, RegNetwork

Targets (1):
- TENT5A (terminal nucleotidyltransferase 5A)
